# Chromosome 1

Organism: Gallus gallus
Source: miEAA, miRBase Chromosomes mature

microRNAs (153):
gga-let-7a-3p, gga-let-7a-5p, gga-let-7b, gga-let-7c-3p, gga-let-7c-5p, gga-let-7i, gga-miR-12207-3p, gga-miR-12207-5p, gga-miR-12208-3p, gga-miR-12208-5p, gga-miR-12209-3p, gga-miR-12209-5p, gga-miR-12210-3p, gga-miR-12210-5p, gga-miR-12211-3p, gga-miR-12211-5p, gga-miR-12212-5p, gga-miR-12213-3p, gga-miR-12213-5p, gga-miR-12214-3p, gga-miR-12214-5p, gga-miR-12215-5p, gga-miR-125b-3p, gga-miR-125b-5p, gga-miR-135a-2-3p,
gga-miR-135a-5p, gga-miR-1397-3p, gga-miR-1397-5p, gga-miR-1460, gga-miR-155, gga-miR-1552-3p, gga-miR-1552-5p, gga-miR-1555-3p, gga-miR-1555-5p, gga-miR-1581, gga-miR-1593, gga-miR-1596-3p, gga-miR-1596-5p, gga-miR-15a, gga-miR-16-1-3p, gga-miR-16-5p, gga-miR-1600, gga-miR-1604, gga-miR-1626-3p, gga-miR-1626-5p, gga-miR-1632-3p, gga-miR-1632-5p, gga-miR-1645, gga-miR-1646, gga-miR-1651-3p,
gga-miR-1651-5p, gga-miR-1656, gga-miR-1657, gga-miR-1664-3p, gga-miR-1664-5p, gga-miR-1683, gga-miR-1690-5p, gga-miR-1691, gga-miR-1695, gga-miR-17-3p, gga-miR-17-5p, gga-miR-1700, gga-miR-1708, gga-miR-1709, gga-miR-1727, gga-miR-1736-3p, gga-miR-1736-5p, gga-miR-1738, gga-miR-1742, gga-miR-1743, gga-miR-1805-3p, gga-miR-1805-5p, gga-miR-1806, gga-miR-182-3p, gga-miR-182-5p,
gga-miR-183, gga-miR-18a-3p, gga-miR-18a-5p, gga-miR-19a-3p, gga-miR-19a-5p, gga-miR-19b-3p, gga-miR-19b-5p, gga-miR-205b, gga-miR-20a-3p, gga-miR-20a-5p, gga-miR-2126, gga-miR-2127, gga-miR-221-3p, gga-miR-221-5p, gga-miR-222a, gga-miR-2984-3p, gga-miR-2984-5p, gga-miR-2985-3p, gga-miR-2985-5p, gga-miR-29a-3p, gga-miR-29a-5p, gga-miR-29b-1-5p, gga-miR-29b-3p, gga-miR-33-3p, gga-miR-33-5p,
gga-miR-3524a, gga-miR-3525, gga-miR-3539, gga-miR-490-3p, gga-miR-490-5p, gga-miR-6543-3p, gga-miR-6543-5p, gga-miR-6555-3p, gga-miR-6555-5p, gga-miR-6559-3p, gga-miR-6559-5p, gga-miR-6570-3p, gga-miR-6570-5p, gga-miR-6581-3p, gga-miR-6581-5p, gga-miR-6606-5p, gga-miR-6608-3p, gga-miR-6608-5p, gga-miR-6609-3p, gga-miR-6616-5p, gga-miR-6621-5p, gga-miR-6629-5p, gga-miR-6641-3p, gga-miR-6641-5p, gga-miR-6656-5p,
gga-miR-6659-3p, gga-miR-6672-3p, gga-miR-6676-3p, gga-miR-6700-3p, gga-miR-6700-5p, gga-miR-6708-5p, gga-miR-7445-3p, gga-miR-7445-5p, gga-miR-7446-3p, gga-miR-7446-5p, gga-miR-7447-3p, gga-miR-7447-5p, gga-miR-7448-3p, gga-miR-7448-5p, gga-miR-7449-3p, gga-miR-7449-5p, gga-miR-7450-3p, gga-miR-7450-5p, gga-miR-7451-3p, gga-miR-7451-5p, gga-miR-7452-3p, gga-miR-7452-5p, gga-miR-92-3p, gga-miR-92-5p, gga-miR-96-3p,
gga-miR-96-5p, gga-miR-99a-3p, gga-miR-99a-5p
